Organism: Mus musculus
Source: Gene Ontology annotations
Aspect: cellular component
Evidence codes: ISO sequence orthology

Genes annotated directly (1):
- Arpc1b (actin related protein 2/3 complex, subunit 1B): part of, ISO

Further genes annotated to more specific terms (2):
- Actr3 (ARP3 actin-related protein 3)
- Dnm3 (dynamin 3)

GO term: tubulobulbar complex
Actin-based structures involved in establishing close contact between Sertoli-Sertoli cells or Sertoli-spermatids in the seminiferous tubules of the testes.
Identifier: GO:0036284
Synonyms: TBC
Parent terms: is a protein-containing complex
Child terms with annotated genes: apical tubulobulbar complex (2); basal tubulobulbar complex (1)
